Disease: borderline personality disorder
Species: Danio rerio
Database: Alliance of Genome Resources disease annotations
Description: A personality disorder that involves a prolonged disturbance of personality function characterized by depth and variability of moods.
Identifier: DOID:10930
Synonyms: Borderline Personality Disorders
Parent terms: is a personality disorder
Evidence codes: IEA electronic annotation

Associated genes (2):
- tph1a (tryptophan hydroxylase 1 (tryptophan 5-monooxygenase) a): implicated via orthology, IEA based on TPH1 (Hsa)
- tph1b (tryptophan hydroxylase 1b): implicated via orthology, IEA based on TPH1 (Hsa)
